# proteasome regulatory particle, lid subcomplex

Organism: Dictyostelium discoideum
Source: Gene Ontology annotations
Aspect: cellular component
Evidence codes: IBA biological aspect of ancestor; IEA electronic annotation

The subcomplex of the proteasome regulatory particle that forms the peripheral lid, which is added on top of the base subcomplex.

Genes annotated directly (1):
- DDB_G0287633 (DSS1/SEM1 family protein): part of, IEA

Genes annotated directly: part of, IBA (11):
- psmD12 (26S proteasome non-ATPase regulatory subunit 12)
- psmD11 (26S proteasome non-ATPase regulatory subunit 11)
- psmD8-1 (26S proteasome non-ATPase regulatory subunit 8)
- adrm1-2 (adhesion regulating molecule family protein)
- adrm1-1 (adhesion regulating molecule family protein)
- psmD6 (26S proteasome non-ATPase regulatory subunit 6)
- psmD7 (26S proteasome non-ATPase regulatory subunit 7)
- psmD14 (26S proteasome non-ATPase regulatory subunit 14)
- psmD8-2 (26S proteasome non-ATPase regulatory subunit 8)
- psmD13 (26S proteasome non-ATPase regulatory subunit 13)
- psmD3 (26S proteasome non-ATPase regulatory subunit 3)

Identifier: GO:0008541
Parent terms: is a protein-containing complex; part of proteasome regulatory particle
